Organism: Homo sapiens
Source: miEAA, miRTarBase mature

microRNAs (1):
- hsa-miR-26b-5p

microRNA set: ADRA2A
